TYRO3 tyrosine kinase receptor (TYRO3)
Therapeutic Target Database, clinical trial target

Gene: TYRO3
Synonyms: Tyrosine-protein kinase receptor TYRO3; Tyrosine-protein kinase TIF; Tyrosine-protein kinase SKY; Tyrosine-protein kinase RSE; Tyrosine-protein kinase DTK; Tyrosine-protein kinase BYK; TIF; SKY; RSE; DTK; BYK
EC number: EC 2.7.10.1
Function: Receptor tyrosine kinase that transduces signals from the extracellular matrix into the cytoplasm by binding to several ligands including TULP1 or GAS6. Regulates many physiological processes including cell survival, migration and differentiation. Ligand binding at the cell surface induces dimerization and autophosphorylation of TYRO3 on its intracellular domain that provides docking sites for downstream signaling molecules. Following activation by ligand, interacts with PIK3R1 and thereby enhances PI3-kinase activity. Activates the AKT survival pathway, including nuclear translocation of NF-kappa-B and up-regulation of transcription of NF-kappa-B-regulated genes. TYRO3 signaling plays a role in various processes such as neuron protection from excitotoxic injury, platelet aggregation and cytoskeleton reorganization. Plays also an important role in inhibition of Toll-like receptors (TLRs)-mediated innate immune response by activating STAT1, which selectively induces production of suppressors of cytokine signaling SOCS1 and SOCS3.

Drugs by highest clinical status
Phase 1: RXDX-106
Patented: BDBM50444058 (inhibitor); BDBM50444062 (inhibitor); KRDULPYOVRWKMA-UHFFFAOYSA-N (inhibitor); BDBM50444059 (inhibitor); US10053465, 8 (inhibitor); US10053465, 12 (inhibitor); US10053465, 5 (inhibitor)
Investigative: LDC1267 (inhibitor)
